Organism: Macaca mulatta
Source: Gene Ontology annotations
Aspect: cellular component
Evidence codes: IBA biological aspect of ancestor; IEA electronic annotation

Genes annotated directly (4):
- MBP: is active in, IBA
- CD22 (CD22 molecule): located in, IEA
- PMP22: is active in, IBA
- MAG: located in, IEA

Further genes annotated to more specific terms (9):
- ANXA2 (annexin A2)
- CLDN19 (claudin 19)
- JAM3 (junctional adhesion molecule 3)
- MARVELD2 (MARVEL domain containing 2)
- MPDZ (multiple PDZ domain crumbs cell polarity complex component)
- NCMAP
- PALS1 (protein associated with LIN7 1, MAGUK p55 family member)
- PRKCI (protein kinase C iota)
- SIRT2 (sirtuin 2)

GO term: compact myelin
The portion of the myelin sheath in which layers of cell membrane are tightly juxtaposed, completely excluding cytoplasm. The juxtaposed cytoplasmic surfaces form the major dense line, while the juxtaposed extracellular surfaces form the interperiod line visible in electron micrographs.
Identifier: GO:0043218
Parent terms: is a cellular anatomical structure; part of myelin sheath
Child terms with annotated genes: Schmidt-Lanterman incisure (9)
